# dentin dysplasia

Organism: Homo sapiens
Source: Rat Genome Database disease ontology annotations
Evidence codes: ISO sequence orthology; ISS sequence or structural similarity

A teeth hard tissue disease characterized by presence of normal enamel but atypical dentin with abnormal pulpal morphology.

Genes annotated directly (2):
- DSPP (dentin sialophosphoprotein): ISO PMID:11116156
- SSUH2 (ssu-2 homolog): ISS from MouseDO

Further genes annotated to more specific terms (2):
- SMOC2 (SPARC related modular calcium binding 2)
- VPS4B (vacuolar protein sorting 4 homolog B)

Identifier: DOID:701
Synonyms: anomalous dysplasia of dentin; dentinal dysplasia; dentin dysplasias
Parent terms: is a teeth hard tissue disease; is a Tooth Abnormalities
Child terms with annotated genes: dentin dysplasia type IA (1); dentin dysplasia type IB (1); dentin dysplasia type IC (1); dentin dysplasia type II (1)
